Gene list: Leiomyosarcoma Of Uterus
Species: Homo sapiens
Database: Harmonizome dataset DisGeNET Gene-Disease Associations
Link: https://www.disgenet.org/browser/0/1/0/C0280631
Set type: disease
Association: gene-disease associations curated from genetic association studies
Measurement: genetic association by data aggregation from genome-wide association and other genetic association studies

Genes (64):
GAGE12F FLCN APC CALD1 CKS2 NRAS SMARCB1 ANKRD36B CBR1 GAGE12G MED12 EP300 CTAG1B HMGA2 MDM2 PIK3CA FSD1L BRCA1 DES MAGEA4 CD38 GAGE7 DCC BUB1 GRN
PSMB9 FH ZNF654 HGFAC FSD1 CTAG1A DLC1 SPINT2 ESR1 GAGE12I CCNE1 SPINT1 GAGE12B ACTB SRC DAXX CDKN2A BCL2 HHAT AXIN2 ERBB2 MAGEA1 AKT1 SMUG1 CTNNB1
TOP2A PGR ATN1 GAGE12D SDC1 TP53 GAGE12E AR BUB1B PPARG FGFR3 PTEN MAGEA3 GAGE12C
